Autosomal recessive hyperinsulinism due to SUR1 deficiency ORPHA:79643
Homo sapiens, Enrichr library Orphanet Augmented 2021

Set type: genes associated with a disease
Resource: http://www.orphadata.org/

Genes (101):
- ABCC8 (ATP binding cassette subfamily C member 8)
- ACTL6B (actin like 6B)
- ADCY1 (adenylate cyclase 1)
- ADCY5 (adenylate cyclase 5)
- ADCYAP1R1 (ADCYAP receptor type I)
- ADGRA1 (adhesion G protein-coupled receptor A1)
- ARHGDIG (Rho GDP dissociation inhibitor gamma)
- ASTN1 (astrotactin 1)
- ATRNL1 (attractin like 1)
- BRINP2 (BMP/retinoic acid inducible neural specific 2)
- BRSK2 (BR serine/threonine kinase 2)
- BSN (bassoon presynaptic cytomatrix protein)
- CACNA1B (calcium voltage-gated channel subunit alpha1 B)
- CADM2 (cell adhesion molecule 2)
- CAMK2B (calcium/calmodulin dependent protein kinase II beta)
- CAMKV (CaM kinase like vesicle associated)
- CASKIN1 (CASK interacting protein 1)
- CDH22 (cadherin 22)
- CDK5R2 (cyclin dependent kinase 5 regulatory subunit 2)
- CELF3 (CUGBP Elav-like family member 3)
- CHD5 (chromodomain helicase DNA binding protein 5)
- CHGA (chromogranin A)
- CHGB (chromogranin B)
- CHRNA4 (cholinergic receptor nicotinic alpha 4 subunit)
- CLVS2 (clavesin 2)
- CNTFR (ciliary neurotrophic factor receptor)
- CNTN2 (contactin 2)
- CPLX2 (complexin 2)
- CRHR1 (corticotropin releasing hormone receptor 1)
- CTNND2 (catenin delta 2)
- DUSP26 (dual specificity phosphatase 26)
- GABRD (gamma-aminobutyric acid type A receptor subunit delta)
- GAD2 (glutamate decarboxylase 2)
- GRIA2 (glutamate ionotropic receptor AMPA type subunit 2)
- GRIK3 (glutamate ionotropic receptor kainate type subunit 3)
- GRIN1 (glutamate ionotropic receptor NMDA type subunit 1)
- HAPLN2 (hyaluronan and proteoglycan link protein 2)
- HMGCLL1 (3-hydroxy-3-methylglutaryl-CoA lyase like 1)
- HPCA (hippocalcin)
- HRH3 (histamine receptor H3)
- HS6ST3 (heparan sulfate 6-O-sulfotransferase 3)
- IGSF21 (immunoglobin superfamily member 21)
- JPH3 (junctophilin 3)
- KCNC1 (potassium voltage-gated channel subfamily C member 1)
- KCNQ2 (potassium voltage-gated channel subfamily Q member 2)
- KIF1A (kinesin family member 1A)
- KIF5A (kinesin family member 5A)
- KIF5C (kinesin family member 5C)
- LINGO1 (leucine rich repeat and Ig domain containing 1)
- LONRF2 (LON peptidase N-terminal domain and ring finger 2)
- LRRTM3 (leucine rich repeat transmembrane neuronal 3)
- MAPK4 (mitogen-activated protein kinase 4)
- MAPK8IP2 (mitogen-activated protein kinase 8 interacting protein 2)
- MAPT (microtubule associated protein tau)
- MMD2 (monocyte to macrophage differentiation associated 2)
- MYT1 (myelin transcription factor 1)
- NCAN (neurocan)
- NDRG4 (NDRG family member 4)
- NOL4 (nucleolar protein 4)
- NRXN1 (neurexin 1)
- NSG2 (neuronal vesicle trafficking associated 2)
- OLFM1 (olfactomedin 1)
- PAK5 (p21 (RAC1) activated kinase 5)
- PCLO (piccolo presynaptic cytomatrix protein)
- PCP4 (Purkinje cell protein 4)
- PDIA2 (protein disulfide isomerase family A member 2)
- PHYHIPL (phytanoyl-CoA 2-hydroxylase interacting protein like)
- PPFIA2 (PPFI scaffold protein A2)
- PPP2R2C (protein phosphatase 2 regulatory subunit Bgamma)
- PTPRT (protein tyrosine phosphatase receptor type T)
- RAB3C (RAB3C, member RAS oncogene family)
- RBFOX1 (RNA binding fox-1 homolog 1)
- RIMBP2 (RIMS binding protein 2)
- RIMS4 (regulating synaptic membrane exocytosis 4)
- SCRT1 (scratch family transcriptional repressor 1)
- SEPTIN3 (septin 3)
- SH3GL2 (SH3 domain containing GRB2 like 2, endophilin A1)
- SLC8A2 (solute carrier family 8 member A2)
- SNAP25 (synaptosome associated protein 25)
- SNAP91 (synaptosome associated protein 91)
- SNCB (synuclein beta)
- SPTBN4 (spectrin beta, non-erythrocytic 4)
- SRCIN1 (SRC kinase signaling inhibitor 1)
- ST8SIA3 (ST8 alpha-N-acetyl-neuraminide alpha-2,8-sialyltransferase 3)
- STXBP5L (syntaxin binding protein 5L)
- SYP (synaptophysin)
- SYT13 (synaptotagmin 13)
- SYT4 (synaptotagmin 4)
- TCEAL5 (transcription elongation factor A like 5)
- TCEAL6 (transcription elongation factor A like 6)
- TMEM151B (transmembrane protein 151B)
- TMEM179 (transmembrane protein 179)
- TMEM196 (transmembrane protein 196)
- TMEM59L (transmembrane protein 59 like)
- TTBK1 (tau tubulin kinase 1)
- UBE2QL1 (ubiquitin conjugating enzyme E2 QL1)
- UNC13A (unc-13 homolog A)
- VSTM2A (V-set and transmembrane domain containing 2A)
- VWA5B2 (von Willebrand factor A domain containing 5B2)
- WNK2 (WNK lysine deficient protein kinase 2)
- ZDHHC22 (zDHHC palmitoyltransferase 22)
